glycine amidinotransferase activity
Xenopus laevis, Gene Ontology annotations

Catalysis of the reaction: L-arginine + glycine = L-ornithine + guanidinoacetate.

Identifier: GO:0015068
Parent terms: is a amidinotransferase activity
Aspect: molecular function
Evidence codes: IEA electronic annotation; ISS sequence or structural similarity

Genes annotated directly (2):
- gatm.L (glycine amidinotransferase (L-arginine:glycine amidinotransferase) L homeolog): enables, IEA; ISS
- gatm.S (glycine amidinotransferase (L-arginine:glycine amidinotransferase) S homeolog): enables, IEA
